GO term: conversion of seryl-tRNAsec to selenocys-tRNAsec
Species: Xenopus laevis
Database: Gene Ontology annotations
Description: The modification process that results in the conversion of serine, carried by a specialized tRNA(ser) (which can read a UGA anticodon), to selenocysteine.
Identifier: GO:0001717
Parent terms: is a charged-tRNA amino acid modification
Aspect: biological process
Evidence codes: IEA electronic annotation

Genes annotated directly (1):
- sepsecs.L (Sep (O-phosphoserine) tRNA:Sec (selenocysteine) tRNA synthase L homeolog): acts upstream of or within, IEA
